Hepatoblastoma
Homo sapiens, Enrichr library GeDiPNet 2023

Set type: genes associated with a disease
Resource: http://gedipnet.bicnirrh.res.in/

Genes (18):
- APC (APC regulator of Wnt signaling pathway)
- AXIN1 (axin 1)
- CDKN1C (cyclin dependent kinase inhibitor 1C)
- CTNNB1 (catenin beta 1)
- GPC3 (glypican 3)
- GPC4 (glypican 4)
- H19 (H19 imprinted maternally expressed transcript)
- H19-ICR
- IGF2 (insulin like growth factor 2)
- KCNQ1 (potassium voltage-gated channel subfamily Q member 1)
- KCNQ1OT1 (KCNQ1 opposite strand/antisense transcript 1)
- PCNA (proliferating cell nuclear antigen)
- SETBP1 (SET binding protein 1)
- SKIC2 (SKI2 subunit of superkiller complex)
- SKIC3 (SKI3 subunit of superkiller complex)
- SLC37A4 (solute carrier family 37 member 4)
- TGFA (transforming growth factor alpha)
- TP53 (tumor protein p53)
